# ZNF202 (zinc finger protein 202)

Organism: Homo sapiens
Source: ChEA3 tissue library, other lower GI
Content: genes co-expressed with the factor in samples of this tissue

Co-expressed genes (300):
FASTKD2, SLBP, POLR1B, WDR19, EIF3M, WDR27, TUB, TCF12, ZSCAN29, KLHL12, PRKD1, POGLUT1, RGR, ZBTB5, SF3B1, OGT, TMTC4, POGZ, ZFP62, RBM12, DMTF1, DARS2, CEP95, DDX5, MTNAP1,
ZNF514, PRMT3, NFYA, NEMP2, FAN1, ZC3H11A, RCBTB2, DHX9, CAPRIN1, ZBTB39, XRCC5, CDC23, MATR3, ZNF84, MSANTD2, ZNF146, ZNF436, POLR2B, GSPT1, FUBP1, CATSPERT, ZNF740, TP53BP1, THOC1, ZKSCAN4,
CSTF2T, NOL11, LARS1, COG3, TADA1, DHX15, PKD2, ZNF41, HNRNPLL, TBC1D4, ANKRD10, EIF4G2, LRP6, PLRG1, UBR7, ATMIN, ELP1, SPIN1, NBN, CTTNBP2, ZNF594, TCAIM, ADNP, WDR5B, WDR75,
GPBP1, ZMYND11, TAS2R5, MIOS, RFWD3, CIPC, USPL1, HSP90AB1, DIS3, MAP2K4, NUP133, COPG2, EIF3E, ZNF510, CPSF6, WDR3, ATP2C1, WDR35, PPM1L, DDX47, DDX17, ZNF195, MED23, TIA1, SRSF6,
BBS2, ZNF132, DDX42, PTGR3, UBP1, SMARCA1, HOXD3, RNF150, PRKD3, PPWD1, PCNX4, WDR48, ZNF655, ABCA11P, DIMT1, POGLUT3, NUP160, NUP54, HNRNPR, SUPT20H, SP3, INPP5F, ZNF627, SEPTIN2, NCBP1,
CNOT8, HECTD1, ZMYM2, FLRT2, TOP2B, NUDT13, FNTA, SUPT7L, G3BP1, WDR11, LONRF1, MSH6, TRMT5, MTCYBP14, DYRK1A, MAT2A, DPY19L2, AQR, CDH12P2, RCBTB1, PPM1D, SLC25A12, ZC3H7A, DCAF13, WT1,
ZFP28, ZSCAN26, MARCHF7, ORMDL1, NOVA1, RNF146, TSSK4, TARBP1, MIB1, KLHL2, NFYB, ZBTB1, ZNF45, ZNF207, CCDC14, HNRNPC, SMAD4, C2CD5, ATR, RABEP1, UBTD2, CLK4, MAP3K7, ZFYVE9, FBXO3,
NAE1, IQCB1, METTL9, XPO1, FMNL2, NLGN4X, ATF2, BORA, ACTL6A, SRSF3, OSBPL9, PCMTD2, HACE1, SYNCRIP, PUS7, PCF11, NUP50, RAD51B, RAD21, SMARCAD1, MORF4L1, POT1, SLC39A10, HP1BP3, NT5C2,
SPART, LUC7L2, LDAH, MEX3C, TSEN15, NKRF, NUP205, OTUD4, TRAF5, PEG3, MBTD1, RNF138, UBA3, GART, ZNF638, HARS2, AGK, SCFD1, PHF10, WDR36, PDS5A, BICRAL, VEZT, ZNF398, OGA,
RMP64, PRPF39, ZNF561, FBXW2, CSDE1, XPO4, PARP6, PITPNB, RALGAPB, CCNT1, PMS2, ECM2, ZBTB11, PURG, ZNF248, MAK16, GTF3C4, RANBP6, RYK, WWC2, SNX1, PTCD3, ZFP1, YTHDC2, MSH2,
RCOR3, MTRR, ZNF239, GTF3C3, DZIP3, SACM1L, ZNF416, POGK, AGGF1, TSHZ3, HTATSF1, ZNF709, SETDB1, ZNF781, NKIRAS1, ARHGAP19, PRKAR1A, UTP20, UBE4A, POLR2M, RPS23P10, CUL3, LDLRAD4, RBAK, TOPBP1,
BTBD1, HBP1, AP1G1, PAFAH1B1, KANSL1L, ACSS3, ZNF318, ZMYM4, FHIP2A, TASOR2, ZNF334, TPP2, AGO4, RPRD1B, TENT2, RAB14, SFPQ, RC3H2, TXNIP, AC005517.3, ATXN1, LATS1, WDCP, ADAM22, RBBP9
